Structure: jejunum lumen
Species: Mus musculus
Database: Alliance of Genome Resources curated wild-type expression
Identifier: EMAPA:18729
Parent terms: part of jejunum
Aspect: anatomical structure

Genes expressed here (1):
- Liph (lipase H): (TS23, RNA in situ) PMID:21267068
